Neurotrophic Factor Deprivation in Retinal Ganglion Cell Death
Homo sapiens, Enrichr library Elsevier Pathway Collection

Set type: genes taking part in a curated pathway
Resource: http://www.transgene.ru/disease-pathways/

Genes (35):
CNTFR, JAK1, NTF4, BAD, NTRK2, IRS2, JAK2, PDPK1, BDNF, MAPK14, TRAF6, TYK2, OPTN, SORT1, NFKBIA, AKT1, TRADD, NTRK1, MAP2K3, BAX, CASP2, MAP3K14, MAP2K6, GAB1, LIFR,
STAT3, CNTF, IRS1, NGF, TRAF2, CYCS, MAP3K5, NGFR, NTF3, IL6ST
